Transcription factor: ZNF10 (zinc finger protein 10)
Species: Homo sapiens
Database: ChEA3, ARCHS4 co-expression library
Content: the 300 genes whose expression follows the factor's most closely across public RNA-seq samples

Co-expressed genes (300):
PRKG2, FBXL13, ANKRD13C, VEZT, PGR, OSTCP5, TRPS1, FTCDNL1, SERPINA6, STMN1, TSPYL1, TRIM36, TUBA1A, MLLT11, CLASP2, TPTE2P4, RGPD5, RUNX1T1, SCG3, SZRD1, ZNF404, BEX1, DNAJA1, DZIP3, PFN1,
SRSF6, SCG5, PRLR, RUFY3, MORF4L1, TTC3, TLN1, RAB1B, NACC1, WDR1, DPYSL2, GSTA4, DAP3P1, MGAT4B, ST8SIA1, FNBP1L, EGFEM1P, U2AF2, OR2E1P, SDF4, DNAJB9, MOGS, MYH9, RAB35, GPRASP3,
CAPNS1, IRAK1, UPF1, SSBP2, PPP6R1, OAZ1, PXDNL, WSB1, CIART, ARHGDIA, POTEB2, HNRNPUL1, PGAP1, CENPB, MINK1, CAPN1, CAPZB, ACTN1, OGFR, NELFB, SLC13A4, CSNK1A1, SRSF3, GNAI2, ANXA11,
ETNK1, MARCHF6, NUCB1, GIMAP3P, GANAB, ARPC1B, AMMECR1LP1, ZC2HC1A, ELAVL2, GNB2, TBC1D15, FLII, GDAP1, GPBP1, TRBV5-4, EIF5A, DAAM1, MAPK10, APH1A, TP53BP1, ZNF292, TOB1, MORF4L2, PRKCSH, SUGT1,
PRDM5, HDGF, ISY1-RAB43, ZNF542P, MSN, TPD52L2, SLC30A8, ZNF426, SIAH3, LRP10, ERF, KIAA0408, RO60, PKM, PAK3, CHMP4B, PPP1R9B, CTDNEP1, EGR1, BEX4, CFL1, TAGLN2, SART1, NOL4, AKT1,
TOP2B, RAB5C, ATAT1, RGPD6, ZNF429, LRRC49, ZYX, TMED9, EFHD2, EPM2AIP1, PIAS2, PARP2, DAZAP1, ZNF626, CXXC4, CSRNP3, SH3BP5L, MAP2, CSNK1G2, ELAPOR1, CRMP1, FLNA, PLCH1, BSCL2, INF2,
SHPRH, YKT6, ELF4, EHBP1L1, RHOC, RPS6KA4, BEX2, MAP3K13, MTA2, MYEF2, NOP9, TFE3, NREP, CARM1, HNRNPL, PHIP, ATXN7L3, RBMY1A1, SOX11, PACSIN2, NOVA1, CYBA, CHPF2, CLIC1, OR6B3,
WNK3, PRPF19, UBE2W, ACTN4, ZNF286B, DNM2, PAX6, ZNF19, ZNF69, LASP1, VN1R96P, DNAJC5, RALY, CORO1B, GUCY1A1, SFXN2, AKT1S1, MAGI2, ANKRD46, ZNF484, ZNF598, EEF1D, PNPLA6, ESRRA, CXADR,
TNIP1, ATOSA, MAP1B, PPP1R18, TRAF7, NIBAN2, S100A11, TNRC6B, BTBD8, ASXL3, ZNF814, ERO1B, TPM4, TMEM259, ZNF568, SRP9, PTPA, ABHD17A, MGAT1, PRKACA, PIK3R3, RANBP17, TRIM25, TKT, SBF1,
RAPGEF1, SBNO2, FXYD6, IFT81, PPP1R14B, PTBP2, PCDH11Y, POU6F1, CD200, PCNX3, FOXL2NB, PBX2, P4HB, SNRPN, RER1, TCEAL7, CBX5, INPPL1, OTUD6A, ZNF835, TTC8, FZD3, PXN, MAP7D1, VASP,
KCNMB2, AKAP9, PES1, MYO9B, BAG6, ZBTB7B, ELAVL4, MARCKS, MVP, MARK2, TNFRSF1A, CIC, SLC4A2, TAOK2, RNFT2, LRP2BP, CNOT7, WDR81, SH3GL1, ZC3H7B, GPR63, GRK6, ARFGEF3, CDC42BPA, SEPTIN9,
MYO1C, IMPDH1, CEP57, CRTAP, SCAF1, SOX4, MORN4, PCMTD2, TMBIM1, ERCC4, PTGER4P3, BSG, DRAP1, ZNF713, LAMTOR3, SH3BP1, PLEKHM2, CLUH, PRELID1, DVL1, PKN1, ARF3, CPE, ZNF891, MAP2K2
